Organism: Homo sapiens
Source: ChEA3 tissue library, ovary
Content: genes co-expressed with the factor in samples of this tissue

Co-expressed genes (300):
RP11-12A20.4, GSTT4, UCN2, RP11-123N4.4, RAB6C, SLC4A9, SLC19A4P, RP11-6B6.3, INO80C, RPL29P12, CICP2, ZSCAN5DP, RP11-646E18.3, UNC93B6, RP5-961K14.2, RP11-252I14.1, OR5P4P, AC007064.22, FDPSP4, AC005086.2, RPS7P12, MGAT4EP, KRT8P3, RP11-158D2.1, AC009065.1,
CDCA4P1, HSPE1P27, RPLP2P1, RP11-609L23.2, CPNE2, OR4A11P, RP11-262M14.2, ILF2P1, RP11-679I18.4, SETP7, RPL6P27, RP11-336N8.2, CTA-326K9.1, MIX23P5, RPL12P21, AC002075.4, AC108059.4, RPS27P29, ATP6V0A2, SFR1P1, AC002310.10, RP1-308E4.1, TAF9BP2, UBE2L4, SAP18P2,
RP11-419M24.1, RP11-179A10.2, RPL23AP80, AC093106.6, DNAJC19P8, RAD1P1, TRBV5-6, EBAG9P1, RPS9P1, RP11-534L20.4, RP5-849H19.2, VN2R3P, RP11-417N10.5, RP11-393I2.2, TTC7B, RP11-341D18.5, HNRNPA3P1, SETP1, TATDN2P1, RP11-87O11.1, SMN2, HNRNPDLP2, OR4N1P, CTD-2006C1.10, RPS27P23,
SERPINB13, RP5-994D16.11, CTD-2090I13.3, KRTAP5-4, CBX5P1, SLAMF9, RP11-305B6.1, RP11-397J20.1, OGFOD1P1, RP11-566K19.9, RP11-255B23.1, ACRBP, RP11-30L15.4, CD8B2, OR2V1, CRIPTO, RP11-491H9.3, CLNS1AP1, RPL7P10, SUPT3H, RP11-34P13.16, YPEL2, RP11-173G21.1, CTD-2535L24.2, TPM3P7,
LETM1P2, RP11-313I2.5, RND2, XKR3, KRT17P3, RALGPS2, ZNF843, AC093724.2, RP11-321E2.9, NPB, C1orf35, CHRNA5, RP1-140K8.2, ZAR1L, PCDHB9, WTIP, GPR141, RP11-430C1.2, ARHGAP22, IGFBP5, DRC7, FRA10AC1, KLHDC1, RP11-339B9.1, RP11-321E2.8,
RP11-20I20.1, PNRC2P1, CTRL, CTD-2122P11.1, SLC39A12, HSFY2, TBX5, AC092610.12, IRGQ, SLAMF7, DNAJB12, RP13-177J6.4, KPNA7, AC009133.23, CACNG3, NIPA2P1, RP11-330M2.4, ATOH7, IGKV3-7, RP11-193H5.8, SVOP, LDHBP1, RGS6, ISLR2, RP11-432M8.3,
MPIG6B, SALL4P2, RP11-567O18.1, RTBDN, ARHGEF19, RP11-307E17.11, PDCL3P5, NMNAT1, CTD-2318O12.1, RBMXP4, TRIM24, PTGES3P3, RNASEH2A, RNF212B, EFCC1, GTSF1, GP5, SAPCD2P1, WFIKKN2, RPS20P4, CYLC2, MEIS3, EMILIN3, AC000095.9, RNF4,
CICP17, FAUP1, IGKV3D-31, TUBAP1, RP11-174F8.1, CHCHD3P3, SLC25A5P7, RP11-104G3.7, TUBB8B, FYB1, RP11-973N13.2, NUS1P3, ZSCAN16, TREX2, COLEC10, SOX9, CFAP92, ZNF566, RHBDL2, ATXN2, PCDHA8, CLRN1, SCRT2, ZNF629, RP11-9L18.2,
L1TD1, NECTIN1, CDKL1, NEUROD1, RP1-296G17.3, ST8SIA5, MTND4P30, NUFIP1P1, BOLA3P3, RP11-584P21.4, GIMAP6, JRKL, N4BP2L2, MKRN2OS, LILRA1, CROCCP4, SLC24A4, GIMAP7, AIFM3, RP11-1348G14.7, PCDHGB8P, RP11-749H20.3, DIAPH2, PRKXP1, HNRNPA1P33,
HNRNPA1P70, ARID3C, ZNF239, RLIG1, ARSLP1, CYP4F24P, RPS20P22, GOLGA6L11P, AC015688.3, RIN1, TLCD3B, RP11-274J2.1, CATIP, RP11-646I6.3, GPALPP1, DUOXA1, EXD1, CHCHD2P2, LINGO1, GRAMD4P3, ZNF793, TLR8, CTD-3092A11.1, MBTD1, RP11-674I16.2,
SDAD1P1, RP13-26D14.2, CFAP58, RPL14P3, PTPN18, RP11-476I15.6, SP2, CA6, HNRNPA1P60, RP11-432M8.4, KCNE4, PCDHGB4, SLC26A8, LRRD1, RP11-617J18.1, KIN, ADAM29, MORN3, TRMO, C3orf62, NOP56P3, CCNB3P1, RP11-628J14.1, NAXE, RP11-321E2.2,
TTC9B, GDF6, RBP2, KIR3DX1, ZNF215, NEK8, TTC6, PRICKLE2, RP11-437B10.1, PMCHL1, ZNF774, PGBD5, RBM41, AC087163.2, RP11-383J24.2, TFAP2D, ZDHHC22, TAS2R31, CTC-539A10.7, RHBDF2, GTF2IRD2, CTC-479C5.12, MARK2, AARS2, ZBTB24

Transcription factor: ZSCAN2 (zinc finger and SCAN domain containing 2)
